Wolf-Hirschhorn Syndrome
Homo sapiens, Harmonizome dataset DisGeNET Gene-Disease Associations

OMIM mapping confirmed by DO. [LS]. (Human Disease Ontology, DOID_0050460)

Link: https://www.disgenet.org/browser/0/1/0/C1956097
Set type: disease
Association: gene-disease associations curated from genetic association studies
Measurement: genetic association by data aggregation from genome-wide association and other genetic association studies

Genes (29):
ALB CDK2AP2 CDKN2A CPLX1 CTBP1 DRD5 EZH2 FGFR3 FGFRL1 GH1 IL33R LAMTOR2 LAP3 LETM1 MSX1 NELFA NICOL1 NSD2 OXA1L RBPJ RPP14 S100A9 SET SF3B6 SLBP
SUB1 TACC3 WFS1 ZNF141
